# PD230404

Organism: Homo sapiens
Source: Probes & Drugs

Targets (7):
- USP2 (ubiquitin specific peptidase 2): biochemical pActivity 4.65
- TGR: biochemical pActivity 4.8
- FBXO3 (F-box protein 3): biochemical pActivity 5.15
- MEN1 (menin 1): biochemical pActivity 4.88
- KMT2A (lysine methyltransferase 2A): biochemical pActivity 4.95
- APAF1 (apoptotic peptidase activating factor 1): biochemical pActivity 4.78
- POLB (DNA polymerase beta): biochemical pActivity 4.75
